hereditary spastic paraplegia 52
Homo sapiens, Rat Genome Database disease ontology annotations

A hereditary spastic paraplegia that has material basis in mutation in the AP4S1 gene on chromosome 14q12.

Identifier: DOID:0110804
Synonyms: autosomal recessive spastic paraplegia 52; Cerebral Palsy, Spastic Quadriplegic, 6; CPSQ6; SPG52
Parent terms: is a autosomal recessive disease; is a spastic quadriplegic cerebral palsy; is a hereditary spastic paraplegia
Evidence codes: IAGP association of genotype and phenotype

Genes annotated directly (1):
- AP4S1 (adaptor related protein complex 4 subunit sigma 1): IAGP from ClinVar; IAGP from OMIM; IAGP from ClinVar PMID:16199547; 3 more
